Organism: Mus musculus
Source: Gene Ontology annotations
Aspect: molecular function
Evidence codes: IBA biological aspect of ancestor; IDA direct assay; IEA electronic annotation; ISO sequence orthology; ISS sequence or structural similarity

Genes annotated directly (7):
- B3galnt2 (UDP-GalNAc:betaGlcNAc beta 1,3-galactosaminyltransferase, polypeptide 2): enables, ISO; ISS; IEA; ISO PMID:14724282; 1 more
- B4galnt1 (beta-1,4-N-acetyl-galactosaminyl transferase 1): enables, ISS; IBA; ISO; IEA
- B4galnt2 (beta-1,4-N-acetyl-galactosaminyl transferase 2): enables, IBA; IEA; ISO; ISS PMID:14688233
- B4galnt3 (beta-1,4-N-acetyl-galactosaminyl transferase 3): enables, IBA; IEA; ISO; ISS PMID:12966086
- B4galnt4 (beta-1,4-N-acetyl-galactosaminyl transferase 4): enables, IBA; IEA; ISO; ISS PMID:15044014
- Csgalnact1 (chondroitin sulfate N-acetylgalactosaminyltransferase 1): enables, ISS; IEA; ISO
- Csgalnact2 (chondroitin sulfate N-acetylgalactosaminyltransferase 2): enables, IDA PMID:21138417; ISS; IEA; ISO

Shown not to apply (1):
- Chpf2 (chondroitin polymerizing factor 2): enables, ISS

Further genes annotated to more specific terms (25):
- Abo (ABO, alpha 1-3-N-acetylgalactosaminyltransferase and alpha 1-3-galactosyltransferase)
- B3galnt1 (UDP-GalNAc:betaGlcNAc beta 1,3-galactosaminyltransferase, polypeptide 1)
- Chpf (chondroitin polymerizing factor)
- Chsy1 (chondroitin sulfate synthase 1)
- Chsy3 (chondroitin sulfate synthase 3)
- Extl2 (exostosin-like glycosyltransferase 2)
- Galnt1 (polypeptide N-acetylgalactosaminyltransferase 1)
- Galnt10 (polypeptide N-acetylgalactosaminyltransferase 10)
- Galnt11 (polypeptide N-acetylgalactosaminyltransferase 11)
- Galnt12 (polypeptide N-acetylgalactosaminyltransferase 12)
- Galnt13 (polypeptide N-acetylgalactosaminyltransferase 13)
- Galnt14 (polypeptide N-acetylgalactosaminyltransferase 14)
- Galnt15 (polypeptide N-acetylgalactosaminyltransferase 15)
- Galnt16 (polypeptide N-acetylgalactosaminyltransferase 16)
- Galnt17 (polypeptide N-acetylgalactosaminyltransferase 17)
- Galnt18 (polypeptide N-acetylgalactosaminyltransferase 18)
- Galnt2 (polypeptide N-acetylgalactosaminyltransferase 2)
- Galnt3 (polypeptide N-acetylgalactosaminyltransferase 3)
- Galnt4 (polypeptide N-acetylgalactosaminyltransferase 4)
- Galnt5 (polypeptide N-acetylgalactosaminyltransferase 5)
- Galnt6 (polypeptide N-acetylgalactosaminyltransferase 6)
- Galnt7 (polypeptide N-acetylgalactosaminyltransferase 7)
- Galnt9 (polypeptide N-acetylgalactosaminyltransferase 9)
- Galntl6 (UDP-N-acetyl-alpha-D-galactosamine:polypeptide N-acetylgalactosaminyltransferase-like 6)
- Gbgt1 (globoside alpha-1,3-N-acetylgalactosaminyltransferase 1)

GO term: acetylgalactosaminyltransferase activity
Catalysis of the transfer of an N-acetylgalactosaminyl residue from UDP-N-acetyl-galactosamine to an oligosaccharide.
Identifier: GO:0008376
Synonyms: GalNAc transferase activity
Parent terms: is a UDP-glycosyltransferase activity; is a hexosyltransferase activity
Child terms with annotated genes: (N-acetylneuraminyl)-galactosylglucosylceramide N-acetylgalactosaminyltransferase activity (1); glycoprotein-fucosylgalactoside alpha-N-acetylgalactosaminyltransferase activity (1); polypeptide N-acetylgalactosaminyltransferase activity (18); N-acetyl-beta-glucosaminyl-derivative 4-beta-N-acetylgalactosaminyltransferase activity (2); alpha-1,4-N-acetylgalactosaminyltransferase activity (1); N-acetylneuraminylgalactosylglucosylceramide beta-1,4-N-acetylgalactosaminyltransferase activity (1); glucuronylgalactosylproteoglycan 4-beta-N-acetylgalactosaminyltransferase activity (3); glucuronosyl-N-acetylgalactosaminyl-proteoglycan 4-beta-N-acetylgalactosaminyltransferase activity (5); galactosylgalactosylglucosylceramide beta-D-acetylgalactosaminyltransferase activity (1); globoside alpha-N-acetylgalactosaminyltransferase activity (1)
